Organism: Homo sapiens
Source: Enrichr library Elsevier Pathway Collection
Set type: genes taking part in a curated pathway
Resource: http://www.transgene.ru/disease-pathways/

Genes (14):
- NFKBIA (NFKB inhibitor alpha)
- CD14 (CD14 molecule)
- PTGS2 (prostaglandin-endoperoxide synthase 2)
- IRAK1 (interleukin 1 receptor associated kinase 1)
- MAP3K7 (mitogen-activated protein kinase kinase kinase 7)
- TLR4 (toll like receptor 4)
- IRAK4 (interleukin 1 receptor associated kinase 4)
- LY96 (lymphocyte antigen 96)
- TNF (tumor necrosis factor)
- IL1B (interleukin 1 beta)
- MYD88 (MYD88 innate immune signal transduction adaptor)
- IL6 (interleukin 6)
- TRAF6 (TNF receptor associated factor 6)
- IL1A (interleukin 1 alpha)

Set: Microglia Activation in Alzheimer's Disease
